GO0045807 positive regulation of endocytosis
Mus musculus, miEAA, miRWalk GO mature

microRNAs (16):
mmu-miR-103-3p, mmu-miR-107-3p, mmu-miR-124-3p, mmu-miR-17-5p, mmu-miR-19b-3p, mmu-miR-223-3p, mmu-miR-26a-5p, mmu-miR-297a-5p, mmu-miR-301b-3p, mmu-miR-30e-5p, mmu-miR-340-5p, mmu-miR-362-5p, mmu-miR-541-5p, mmu-miR-758-3p, mmu-miR-7b-5p, mmu-miR-9-5p
